Organism: Homo sapiens
Source: Harmonizome dataset HMDB Metabolites of Enzymes
Set type: metabolite
Association: protein-metabolite associations by manual literature curation
Measurement: association by literature curation

Genes (34):
- APOE (apolipoprotein E)
- LPL (lipoprotein lipase)
- MGLL (monoglyceride lipase)
- APOA4 (apolipoprotein A4)
- SLC27A1 (solute carrier family 27 member 1)
- MTTP (microsomal triglyceride transfer protein)
- APOA1 (apolipoprotein A1)
- LIPG (lipase G, endothelial type)
- CPT1A (carnitine palmitoyltransferase 1A)
- APOB (apolipoprotein B)
- CD36 (CD36 molecule (CD36 blood group))
- DGAT1 (diacylglycerol O-acyltransferase 1)
- LIPC (lipase C, hepatic type)
- PNLIPRP2 (pancreatic lipase related protein 2 (gene/pseudogene))
- P4HB (prolyl 4-hydroxylase subunit beta)
- PNPLA3 (patatin like domain 3, 1-acylglycerol-3-phosphate O-acyltransferase)
- PLB1 (phospholipase B1)
- CPT2 (carnitine palmitoyltransferase 2)
- PNPLA4 (patatin like domain 4, phospholipase and triacylglycerol lipase)
- LIPE (lipase E, hormone sensitive type)
- DGAT2 (diacylglycerol O-acyltransferase 2)
- APOA5 (apolipoprotein A5)
- PNLIPRP1 (pancreatic lipase related protein 1)
- APOC3 (apolipoprotein C3)
- MOGAT1 (monoacylglycerol O-acyltransferase 1)
- CES1 (carboxylesterase 1)
- MOGAT2 (monoacylglycerol O-acyltransferase 2)
- PNLIP (pancreatic lipase)
- CETP (cholesteryl ester transfer protein)
- LIPF (lipase F, gastric type)
- MOGAT3 (monoacylglycerol O-acyltransferase 3)
- CEL (carboxyl ester lipase)
- LIPA (lipase A, lysosomal acid type)
- CPT1B (carnitine palmitoyltransferase 1B)

Set: TG(20:4(5Z,8Z,11Z,14Z)/20:0/20:4(8Z,11Z,14Z,17Z))
Link: http://www.hmdb.ca/metabolites/HMDB54062
